Organism: Homo sapiens
Source: Enrichr library Achilles fitness
Set type: genes whose shRNA knockdown changes the fitness of a cancer cell line more than in other lines
Resource: http://www.broadinstitute.org/achilles

Fitness increased (113):
PHB2, PAN3, ADPRHL1, ZNF200, RHOJ, GPR143, EIF5AL1, PRPF8, KMT2C, D2HGDH, RPS6, ZNF566, SRSF7, MYL12B, NECTIN3, ZNF423, DHPS, POLR2C, SF3B1, HTR1D, HSPA8, PEX1, CD99, SLC12A1, KIR2DS4,
LIMD1, SYNCRIP, ADSS2, CWC22, DDX18, TGIF1, EPS15L1, H2AC6, URI1, NUP205, TFPI, AIRE, PSMB5, ZC3H18, IMMP2L, ATP6V0C, RIT1, PSMD7, APC, TLR6, CAPZB, ADSL, SNRPD1, ANXA3, EIF5A,
RPA2, NUP58, DHX16, RANBP1, MAD2L1, RBM8A, TUBB4A, NUP214, SRSF3, FOXA3, EBNA1BP2, IL4, KCNE2, HNRNPM, NACA, POLD1, NCBP2, SNRPF, ALDH9A1, PEX12, BCLAF3, EEF2, EIF4A3, RAN, USP5,
NRTN, PLXNB1, SSBP2, POLE, NUP54, TUBG1, PKD2L2, SYT13, SRSF1, EIF4E, PSMB3, PDCL, MAP3K8, COPZ1, ADH1B, FAU, HK3, H2AC13, LSM3, PKM, STRN4, RPL6, WBP11, KRR1, RHOA,
ABCB7, PDE4DIP, PSMB6, PCBP1, PSMC5, ALDH1B1, AURKB, CHRNG, TGIF2, PPP3CA, IMPACT, DHX9, PPP6C

Fitness decreased (122):
- CETP (cholesteryl ester transfer protein)
- LMBR1 (limb development membrane protein 1)
- RGS9 (regulator of G protein signaling 9)
- SRY (sex determining region Y)
- ING2 (inhibitor of growth family member 2)
- CBS (cystathionine beta-synthase)
- SLC7A10 (solute carrier family 7 member 10)
- RARS2 (arginyl-tRNA synthetase 2, mitochondrial)
- PDCD1 (programmed cell death 1)
- MATN3 (matrilin 3)
- NINJ2 (ninjurin 2)
- TXNDC8 (thioredoxin domain containing 8)
- CHRNA4 (cholinergic receptor nicotinic alpha 4 subunit)
- MDM4 (MDM4 regulator of p53)
- LPAR4 (lysophosphatidic acid receptor 4)
- SLX1A-SULT1A3 (SLX1A-SULT1A3 readthrough (NMD candidate))
- ATXN7 (ataxin 7)
- USP2 (ubiquitin specific peptidase 2)
- APBB3 (amyloid beta precursor protein binding family B member 3)
- ELAVL2 (ELAV like RNA binding protein 2)
- RABL2B (RAB, member of RAS oncogene family like 2B)
- CD84 (CD84 molecule)
- TEC (tec protein tyrosine kinase)
- GLUL (glutamate-ammonia ligase)
- ZNF124 (zinc finger protein 124)
- MAP3K7CL (MAP3K7 C-terminal like)
- SPOCK3 (SPARC (osteonectin), cwcv and kazal like domains proteoglycan 3)
- ENAM (enamelin)
- AGAP7P (ArfGAP with GTPase domain, ankyrin repeat and PH domain 7, pseudogene)
- AGAP10P (ArfGAP with GTPase domain, ankyrin repeat and PH domain 10, pseudogene)
- TTLL1 (TTL family tubulin polyglutamylase complex subunit L1)
- KCNIP4 (potassium voltage-gated channel interacting protein 4)
- ATP5MC3 (ATP synthase membrane subunit c locus 3)
- LPP (LIM domain containing preferred translocation partner in lipoma)
- NEK2 (NIMA related kinase 2)
- CARM1 (coactivator associated arginine methyltransferase 1)
- ZNF20 (zinc finger protein 20)
- IFNA6 (interferon alpha 6)
- DCP1A (decapping mRNA 1A)
- AGAP9 (ArfGAP with GTPase domain, ankyrin repeat and PH domain 9)
- SUCLG2 (succinate-CoA ligase GDP-forming subunit beta)
- CYP1A2 (cytochrome P450 family 1 subfamily A member 2)
- OR3A2 (olfactory receptor family 3 subfamily A member 2)
- GUCY1A2 (guanylate cyclase 1 soluble subunit alpha 2)
- ARSF (arylsulfatase F)
- ATP1B1 (ATPase Na+/K+ transporting subunit beta 1)
- CYP26B1 (cytochrome P450 family 26 subfamily B member 1)
- AKAP3 (A-kinase anchoring protein 3)
- GUSBP1 (GUSB pseudogene 1)
- ZNF610 (zinc finger protein 610)
- MS4A14 (membrane spanning 4-domains A14)
- WFDC10B (WAP four-disulfide core domain 10B)
- HLX (H2.0 like homeobox)
- PSMF1 (proteasome inhibitor subunit 1)
- NUDT9 (nudix hydrolase 9)
- RGR (retinal G protein coupled receptor)
- DCHS1 (dachsous cadherin-related 1)
- RAB5B (RAB5B, member RAS oncogene family)
- ECH1 (enoyl-CoA hydratase 1)
- KRT6A (keratin 6A)
- GLYR1 (glyoxylate reductase 1 homolog)
- RABL2A (RAB, member of RAS oncogene family like 2A)
- EDN1 (endothelin 1)
- THOC6 (THO complex subunit 6)
- ANAPC2 (anaphase promoting complex subunit 2)
- MAN1A2 (mannosidase alpha class 1A member 2)
- GIT2 (GIT ArfGAP 2)
- CYP2R1 (cytochrome P450 family 2 subfamily R member 1)
- SPHK1 (sphingosine kinase 1)
- GFUS (GDP-L-fucose synthase)
- CACNA2D4 (calcium voltage-gated channel auxiliary subunit alpha2delta 4)
- PPP2R2D (protein phosphatase 2 regulatory subunit Bdelta)
- ANKEF1 (ankyrin repeat and EF-hand domain containing 1)
- SLC25A4 (solute carrier family 25 member 4)
- CYB561 (cytochrome b561)
- RAB35 (RAB35, member RAS oncogene family)
- UMODL1 (uromodulin like 1)
- CXCR6 (C-X-C motif chemokine receptor 6)
- TAS2R5 (taste 2 receptor member 5)
- TRIP6 (thyroid hormone receptor interactor 6)
- TRIM24 (tripartite motif containing 24)
- ACO1 (aconitase 1)
- GATM (glycine amidinotransferase)
- AGAP3 (ArfGAP with GTPase domain, ankyrin repeat and PH domain 3)
- CLEC3B (C-type lectin domain family 3 member B)
- SLX1B-SULT1A4 (SLX1B-SULT1A4 readthrough (NMD candidate))
- UGT2B15 (UDP glucuronosyltransferase family 2 member B15)
- ITGB3BP (integrin subunit beta 3 binding protein)
- SULT1A3 (sulfotransferase family 1A member 3)
- OR56B1 (olfactory receptor family 56 subfamily B member 1)
- GABRB3 (gamma-aminobutyric acid type A receptor subunit beta3)
- DBH (dopamine beta-hydroxylase)
- CDH5 (cadherin 5)
- MPL (MPL proto-oncogene, thrombopoietin receptor)
- POLDIP3 (DNA polymerase delta interacting protein 3)
- ZNF625-ZNF20 (ZNF625-ZNF20 readthrough (NMD candidate))
- HNRNPLL (heterogeneous nuclear ribonucleoprotein L like)
- MARF1 (meiosis regulator and mRNA stability factor 1)
- NGF (nerve growth factor)
- SFXN2 (sideroflexin 2)
- CETN3 (centrin 3)
- ARHGEF1 (Rho guanine nucleotide exchange factor 1)
- CNOT7 (CCR4-NOT transcription complex subunit 7)
- ZP2 (zona pellucida glycoprotein 2)
- HSDL2 (hydroxysteroid dehydrogenase like 2)
- ZNF569 (zinc finger protein 569)
- ANKRD49 (ankyrin repeat domain 49)
- SORCS3 (sortilin related VPS10 domain containing receptor 3)
- RAB36 (RAB36, member RAS oncogene family)
- MMP26 (matrix metallopeptidase 26)
- MAPT (microtubule associated protein tau)
- HAS1 (hyaluronan synthase 1)
- WFDC11 (WAP four-disulfide core domain 11)
- SULT1A4 (sulfotransferase family 1A member 4)
- PDE1A (phosphodiesterase 1A)
- GOLGA4 (golgin A4)
- SCYL3 (SCY1 like pseudokinase 3)
- ESCO1 (establishment of sister chromatid cohesion N-acetyltransferase 1)
- ITPKA (inositol-trisphosphate 3-kinase A)
- CPN1 (carboxypeptidase N subunit 1)
- RCN2 (reticulocalbin 2)
- BRAF (B-Raf proto-oncogene, serine/threonine kinase)

Gene set: ACHN-kidney
